Organism: Saccharomyces cerevisiae
Source: YeastEnrichr library GO Biological Process 2018
Set type: genes annotated to a Gene Ontology biological process

Genes (66):
ACE2, ARG80, ARG81, ARG82, ARO80, ASG1, CAK1, CDC28, DEP1, GAL11, GCR1, GCR2, GTS1, HAL1, HAL9, HDA1, HOG1, INO80, JHD2, MBP1, MED1, MED2, MED6, MED7, MED8,
MET4, NUP84, NUP85, OAF1, PAU8, PPR1, RAP1, RDS1, RDS2, RFX1, RME1, RPM2, RSC3, RSP5, RTG1, RTG2, RTG3, SDS3, SEC13, SET1, SGV1, SNF11, SNF12, SNF2, SNF5,
SNF6, SPT23, SSN2, SSN8, STP1, STP2, SUB1, SUS1, SWP82, TOG1, TUP1, UPC2, VHR1, XBP1, YAK1, YLL054C

Gene list: positive regulation of transcription, DNA-templated (GO:0045893)
